RAGE
Homo sapiens, NetPath, ConsensusPathDB

Genes (45):
EZR, MAPK7, NFKBIA, PRKCD, EGFR, RELA, PLA2G4A, IRAK4, CCNE1, STAT3, MAPK1, ROCK1, MAP2K2, SCAP, HRAS, DDIT3, CCND1, RHOA, AGER, RDX, PRKCZ, MYD88, CDK2, AKT1, MSN,
CASP8, MAPK14, NFKB1, MAPK8, TIRAP, IKBKB, JUN, CHUK, FOXO3, NCF1, MAP2K1, RPS6KA1, RAF1, SHC1, AIFM1, CDKN1B, CYCS, HIF1A, MAPK3, MAPK9
